Transcription factor: IRX4 (iroquois homeobox 4)
Species: Homo sapiens
Database: ChEA3 tissue library, brain
Content: genes co-expressed with the factor in samples of this tissue

Co-expressed genes (300):
TLX1, RP11-656G20.1, COL6A6, RBBP4, LRRC74A, RP4-742C19.12, PRELID3B, TIFA, SLC16A8, AIMP1P1, SPCS2P3, SCNN1B, MRNIP, UNC93A, MRPL45P1, TAS1R3, S100A7, RP11-297K7.1, RP11-391J13.1, UBR1, RP11-750I4.2, RP11-677O4.4, KIAA0825, PGLYRP4, AQP5,
TPR, SMAP1, PJVK, KLHL12, RPN2, IGSF22, SIX2, EHF, HPDL, DEFB134, CDK5RAP2, MSLN, KRT33A, ALDH3B2, RP11-228G3.1, COX6B1P3, RNPS1P1, RPL23AP16, RP11-244H18.4, ZNF250, ART3, CLEC5A, OBP2B, MFSD6L, MSLNL,
RPL21P133, B4GALNT4, MGP, USP21, CTD-2315A10.1, DDX11L2, SPCS2, MAP1LC3BP1, CRACR2B, RP11-481H12.1, SVIL2P, MYB, HMGN2P7, TJP3, RP4-800G7.1, ADCY6, MPZ, AC234582.1, ZNF652, PRSS22, ADCY10P1, CLEC4F, KCNN4, FAR1P1, AZGP1,
UBAP1, NFRKB, KRT8P12, DCDC2B, AC093162.5, C1QL4, FNDC7, RPL30P3, LCN2, RP11-261B23.2, FBXO45, ARSH, SBK1, TUBB2B, TAS2R4, DDX11L10, MRPS23, MUS81, HHEX, ZNF99, PLPPR3, CIAPIN1, CLDN3, SEMA5B, KLK5,
CLDN7, POMGNT1, POLDIP2, FGF17, ORMDL1, GABRP, CHD1L, EIF2S2, DPM1, ARHGAP33, RP11-213G2.5, ATP6V1B1, BSPRY, AC234582.2, EPCAM, RPL13P, ROBO3, OBP2A, KRT19, CLDN4, RP11-718L23.1, TACSTD2, RBM6, ESRP1, RBBP8NL,
VANGL2, HOXD13, GPC2, EFNA2, ODF4, GRIN2D, AC007386.3, RP11-329A14.1, CTD-2349B8.1, C11orf86, PRR15L, NUTM2E, KRT25, CD24, MAGEB4, CAPS, DPYSL3, GSE1, ZFTA, CRTAP, FOXL2, MED4, SLC25A29, CD207, RP11-761N21.2,
SCRT2, RBM39, AC005154.7, LACRT, RP13-33H18.1, ATOSB, MAZ, PPP2R3B, SPINT1, YBX2, LMNTD2, PPP4R3B, SMPD3, MATCAP1, ELF3, LAD1, CNTFR, EIF3KP2, EEF2, COL9A1, WDR64, CTD-2575K13.6, RP11-616K6.1, TIPIN, KRTAP3-2,
NR0B1, APPBP2, KDF1, MAB21L2, NPIPB6, RP11-613F22.6, LHX1, SYT8, NIPAL1, KIF21B, EMX1, FRG1DP, GID8, MAB21L1, WDR81, IGLON5, KRT5, RPL23AP60, TTYH3, SUCLA2P2, SLC6A10P, MMP15, APC2, EPHB3, ZDHHC20P4,
NKX1-1, FDPS, TTC39A, DPYSL5, GPSM1, DMRTA2, RP11-34P13.15, NOTCH3, ZMIZ1, LOC440461, NSG1, JUN, MSANTD3-TMEFF1, KRT23, BCRP2, PKP3, PPP1R18, ST14, TUBB3, SEMA6C, SPINDOC, RAB25, PDZK1IP1, HDGF, PRSS33,
DCD, HLA-DRB8, TRIM28, PPIAP13, RP11-468E2.6, YKT6, ANO9, PTPN22, MB, ZMIZ2, PRAME, RPSAP14, CNDP2, SPAST, RP1-169K13.3, RP11-206L10.2, IGSF3, LIPM, AOC2, PTPRF, DUOX2, KDM6B, IGFL1, TNNI2, CAMSAP3,
TRIM67, ZCCHC14, AGRN, OVOL1, AQP6, PRRC2A, DBN1, AMMECR1L, RGMB, TFAP2A, CMIP, GRHL2, PRRT4, ATXN2L, CELSR3, TONSL, ILF3, STRN4, FDPSP1, SF3A2, KLK8, RP11-90E9.1, LLGL1, CACNA1H, PBX3,
C6orf15, CTD-2651B20.2, DCHS1, OTUD4P1, ANTXRL, ATF4, ZSCAN29, VGLL4, CELF3, TRAF4, RPL36AP45, FXYD6P1, FOXJ2, KIAA1143, PLXNA3, PNLDC1, FAM171A2, DDR1, PTPRS, INTS5, LRFN4, AKT1, MBLAC1, SRC, MYH1
